VWDE (Homo sapiens): relations recorded in curated interaction databases

VWDE interacts with BAGE2 (BioGRID) [PMID 33961781]; BOC (BioGRID) [PMID 33961781]; C1QB (BioGRID) [PMID 33961781]; CCL19 (BioGRID) [PMID 33961781]; CCL26 (BioGRID) [PMID 33961781]; CDHR4 (BioGRID) [PMID 33961781]; CEACAM8 (BioGRID) [PMID 33961781]; CFC1 (BioGRID) [PMID 33961781]; CMA1 (BioGRID) [PMID 33961781]; CST11 (BioGRID) [PMID 33961781]; CST5 (BioGRID) [PMID 33961781]; CTSG (BioGRID) [PMID 33961781]; CUL3 (BioGRID) [PMID 35563538]; CXCL5 (BioGRID) [PMID 33961781]; DEFB121 (IntAct/BioGRID) [PMID 28514442, 33961781]; DEFB135 (BioGRID) [PMID 33961781]; EDN3 (BioGRID) [PMID 33961781]; ELSPBP1 (BioGRID) [PMID 33961781]; EPHA7 (BioGRID) [PMID 33961781]; FBLN2 (BioGRID) [PMID 33961781]; FBXL13 (BioGRID) [PMID 29348145]; FBXO6 (BioGRID) [PMID 22268729]; GDF9 (BioGRID) [PMID 33961781]; GPIHBP1 (BioGRID) [PMID 33961781]; GREM2 (BioGRID) [PMID 33961781].
VWDE interacts with GZMH (BioGRID) [PMID 33961781]; HYOU1 (BioGRID) [PMID 33961781]; IDS (BioGRID) [PMID 33961781]; IGFBP4 (BioGRID) [PMID 33961781]; IGFL3 (BioGRID) [PMID 33961781]; IL12RB1 (BioGRID) [PMID 33961781]; IL17F (BioGRID) [PMID 33961781]; INHBE (BioGRID) [PMID 33961781]; KLK15 (BioGRID) [PMID 33961781]; KLK3 (BioGRID) [PMID 33961781]; KLK8 (BioGRID) [PMID 33961781]; LILRA5 (BioGRID) [PMID 33961781]; LLCFC1 (BioGRID) [PMID 33961781]; LYPD1 (IntAct/BioGRID) [PMID 28514442, 33961781]; LYPD4 (BioGRID) [PMID 33961781]; LYPD6B (BioGRID) [PMID 33961781]; LYZL1 (BioGRID) [PMID 33961781]; LYZL2 (IntAct/BioGRID) [PMID 28514442, 33961781]; MFAP5 (BioGRID) [PMID 33961781]; MSTN (BioGRID) [PMID 33961781]; NDP (BioGRID) [PMID 33961781]; NOG (BioGRID) [PMID 33961781]; NTF3 (BioGRID) [PMID 33961781]; NTN5 (BioGRID) [PMID 33961781]; OIT3 (BioGRID) [PMID 33961781].
VWDE interacts with PMCH (BioGRID) [PMID 33961781]; PRG2 (IntAct/BioGRID) [PMID 26186194, 28514442, 33961781]; PROK2 (BioGRID) [PMID 33961781]; PSG8 (IntAct/BioGRID) [PMID 28514442, 33961781]; RLN1 (BioGRID) [PMID 33961781]; RNASE4 (BioGRID) [PMID 33961781]; SCGB1D1 (IntAct/BioGRID) [PMID 28514442, 33961781]; SDF2L1 (BioGRID) [PMID 33961781]; SIRPD (BioGRID) [PMID 33961781]; TAFA2 (BioGRID) [PMID 33961781]; TAFA5 (BioGRID) [PMID 33961781]; TAFAZZIN (IntAct/BioGRID) [PMID 26186194, 28514442, 33961781]; TMEM87A (BioGRID) [PMID 33961781]; TRGV3 (BioGRID) [PMID 33961781]; VEGFB (BioGRID) [PMID 33961781]; VEGFD (BioGRID) [PMID 33961781]; VIRMA (BioGRID) [PMID 29507755].